# pituitary adenylate cyclase activating polypeptide activity

Organism: Gallus gallus
Source: Gene Ontology annotations
Aspect: molecular function
Evidence codes: IBA biological aspect of ancestor; IEA electronic annotation; ISS sequence or structural similarity

The action characteristic of pituitary adenylate cyclase activating polypeptide, a peptide produced in the hypothalamus that binds to receptors to exert pleiotropic effects including control of neurotransmitter release, vasodilation, bronchodilation, activation of intestinal motility, increase in insulin and histamine secretion, immune modulation, and stimulation of cell proliferation and differentiation.

Genes annotated directly (1):
- ADCYAP1 (adenylate cyclase activating polypeptide 1): enables, IBA; IEA; ISS

Identifier: GO:0016521
Synonyms: pituitary adenylyl cyclase activating polypeptide activity
Parent terms: is a hormone activity
